# cell cycle progression through the G2/M phase transition: increased duration

Organism: Saccharomyces cerevisiae S288C
Source: Saccharomyces Genome Database phenotype annotations

Progression of cells from G2 phase to M phase of the mitotic cell cycle.

Genes whose perturbation gives this phenotype (3):
- ORC4 (origin recognition complex subunit 4): unspecified, classical genetics, mutant has a longer G2/M phase with delayed entry into the G1 phase relative to wt PMID:33397927
- CLB2 (B-type cyclin CLB2): overexpression, classical genetics PMID:19713762
- DIA2 (DNA-binding SCF ubiquitin ligase subunit DIA2): null, classical genetics, YPD PMID:35011329

Further genes annotated to more specific terms (1):
- STT4 (1-phosphatidylinositol 4-kinase STT4)

Child terms with annotated genes: cell cycle progression through the G2/M phase transition: increased duration (glucitol) (1)
